Relations of Homo sapiens GLG1 in curated interaction databases, through Pathway Commons

GLG1 interacts with AGR2 (BioGRID) [PMID 30575818]; AHCY (IntAct) [PMID 28877994]; AMFR (BioGRID) [PMID 32614325]; APOC3 (BioGRID) [PMID 33961781]; AQP3 (BioGRID) [PMID 33961781]; ATG16L1 (BioGRID) [PMID 30196744]; BAD (IntAct/BioGRID) [PMID 31980649]; C9orf78 (BioGRID) [PMID 35241646]; CAMKV (IntAct/BioGRID) [PMID 32707033]; CANX (BioGRID) [PMID 35271311]; CDK2 (BioGRID) [PMID 21319273]; CGRRF1 (BioGRID) [PMID 26186194]; CHUK (HPRD) [PMID 14743216]; CSNK2A2 (IntAct/BioGRID) [PMID 32707033]; CT45A5 (BioGRID) [PMID 33961781]; CTTN (IntAct) [PMID 28877994]; CYLD (BioGRID) [PMID 31067453]; DDX3X (BioGRID/HPRD) [PMID 14743216, 35831314]; DKK3 (IntAct/BioGRID) [PMID 28514442, 33961781]; DNAJC25 (BioGRID) [PMID 33957083]; EIF2B5 (BioGRID) [PMID 33961781]; ESR1 (IntAct/BioGRID) [PMID 31527615]; ESR2 (BioGRID) [PMID 29509190]; ETFRF1 (BioGRID) [PMID 33961781]; FAM8A1 (IntAct/BioGRID) [PMID 28514442].
GLG1 interacts with FBXO2 (BioGRID) [PMID 33961781]; FBXO32 (BioGRID) [PMID 33462405]; FOLH1 (BioGRID) [PMID 33961781]; FSD2 (BioGRID) [PMID 33961781]; FZR1 (BioGRID) [PMID 33306668]; GINM1 (BioGRID) [PMID 26186194]; GOLPH3 (BioGRID) [PMID 34473204]; GOLPH3L (BioGRID) [PMID 34473204]; GRK5 (BioGRID) [PMID 22952844]; GTF2I (BioGRID/HPRD) [PMID 14743216, 35831314]; HADHA (BioGRID) [PMID 33961781]; HPN (BioGRID) [PMID 33961781]; HSCB (IntAct/BioGRID) [PMID 28380382]; HSPA8 (BioGRID) [PMID 32687490]; IKBKG (HPRD) [PMID 14743216]; IL4I1 (BioGRID) [PMID 888800000487]; ITM2B (BioGRID) [PMID 26186194]; KLK2 (IntAct/BioGRID) [PMID 26186194, 28514442]; L1TD1 (IntAct) [PMID 25702638]; LGALS1 (BioGRID) [PMID 33961781]; MAP3K8 (HPRD) [PMID 14743216]; MAP4K1 (IntAct/BioGRID) [PMID 32707033]; MAPK3 (IntAct/BioGRID) [PMID 32707033]; MAPK7 (IntAct/BioGRID) [PMID 31980649]; MAPT (IntAct) [PMID 35063084].
GLG1 interacts with MLKL (IntAct/BioGRID) [PMID 26496610]; MSH5 (BioGRID) [PMID 33961781]; MTDH (BioGRID) [PMID 22199357]; MYC (BioGRID) [PMID 35013218]; NAPA (IntAct) [PMID 28877994]; NAPG (IntAct) [PMID 28877994]; NEK7 (IntAct/BioGRID) [PMID 32707033]; NFKB1 (BioGRID/HPRD) [PMID 14743216, 35831314]; NFKB2 (IntAct/DIP/BioGRID/HPRD) [PMID 14743216, 35831314]; NFKBIA (BioGRID/HPRD) [PMID 14743216, 35831314]; NFKBIB (BioGRID/HPRD) [PMID 14743216, 35831314]; NRP1 (BioGRID) [PMID 34709727]; NRSN1 (BioGRID) [PMID 33961781]; NTRK1 (BioGRID) [PMID 25921289]; OCRL (IntAct) [PMID 25107275]; OSBPL8 (BioGRID) [PMID 33961781, 35271311]; PAN2 (BioGRID) [PMID 23398456]; PATE1 (BioGRID) [PMID 33961781]; PDPK1 (IntAct/BioGRID) [PMID 31980649, 32707033]; PHGDH (IntAct) [PMID 28877994]; PIH1D1 (BioGRID) [PMID 28515276]; PKMYT1 (IntAct/BioGRID) [PMID 32707033]; PLA2G12B (BioGRID) [PMID 26186194]; PLEKHA7 (IntAct) [PMID 28877994]; PRG2 (BioGRID) [PMID 33961781].
GLG1 interacts with PRKAA2 (IntAct/BioGRID) [PMID 32707033]; PRKCZ (IntAct/BioGRID) [PMID 31980649]; PSMD14 (BioGRID) [PMID 30745168]; PTPRK (BioGRID) [PMID 26186194]; PYHIN1 (BioGRID) [PMID 28077445]; RAB5A (IntAct/BioGRID) [PMID 31980649]; REL (BioGRID/HPRD) [PMID 14743216, 27609421]; RELA (BioGRID/HPRD) [PMID 14743216, 27609421, 35831314]; RELB (HPRD) [PMID 14743216]; RFWD3 (IntAct/BioGRID) [PMID 26496610]; RIGI (BioGRID) [PMID 32513696]; RIPK4 (IntAct/BioGRID) [PMID 26972000]; RNF128 (BioGRID) [PMID 32614325]; RNF2 (BioGRID) [PMID 24457600]; RNF4 (BioGRID) [PMID 29180619]; RPL30 (HPRD) [PMID 14743216]; RPL6 (BioGRID/HPRD) [PMID 14743216, 35831314]; RPN1 (IntAct) [PMID 28877994]; RPRD1B (IntAct) [PMID 28877994]; RPS13 (HPRD) [PMID 14743216]; RPSA (IntAct) [PMID 28877994]; RRBP1 (IntAct) [PMID 28877994]; RSPRY1 (IntAct) [PMID 28877994]; RTN4R (BioGRID) [PMID 33961781]; SAFB (IntAct) [PMID 28877994].
GLG1 interacts with SCGB2A2 (IntAct/BioGRID) [PMID 28514442]; SDC4 (IntAct) [PMID 28877994]; SDF2L1 (BioGRID) [PMID 33961781]; SEC13 (IntAct) [PMID 28877994]; SEC23A (IntAct) [PMID 28877994]; SEC23B (IntAct) [PMID 28877994]; SEC24C (IntAct) [PMID 28877994]; SEC61B (BioGRID) [PMID 34079125]; SEH1L (IntAct) [PMID 28877994]; SELE (BioGRID/HPRD) [PMID 11404363]; SEMA7A (IntAct) [PMID 28877994]; SEPHS1 (IntAct) [PMID 28877994]; SEPTIN2 (IntAct) [PMID 28877994]; SEPTIN7 (IntAct) [PMID 28877994]; SERPINH1 (IntAct) [PMID 28877994]; SET (IntAct) [PMID 28877994]; SETD1A (IntAct) [PMID 28877994]; SF1 (IntAct) [PMID 28877994]; SFPQ (IntAct) [PMID 28877994]; SGF29 (IntAct) [PMID 28877994]; SGTA (IntAct) [PMID 28877994]; SH3GL1 (IntAct) [PMID 28877994]; SH3KBP1 (IntAct) [PMID 28877994]; SHKBP1 (IntAct) [PMID 28877994]; SIK3 (IntAct/BioGRID) [PMID 32707033].
GLG1 interacts with SIPA1L3 (IntAct) [PMID 28877994]; SLBP (IntAct) [PMID 28877994]; SLC2A8 (BioGRID) [PMID 33961781]; SMN1 (IntAct) [PMID 28877994]; SMN2 (IntAct) [PMID 28877994]; SMTN (IntAct) [PMID 28877994]; SNRNP70 (IntAct) [PMID 28877994]; SNW1 (IntAct) [PMID 28877994]; SNX9 (IntAct) [PMID 28877994]; SORBS1 (IntAct) [PMID 28877994]; SORBS2 (IntAct) [PMID 28877994]; SPINT1 (IntAct) [PMID 28877994]; SPPL2B (IntAct/BioGRID) [PMID 28514442, 33961781]; SPTAN1 (IntAct) [PMID 28877994]; SPTBN1 (IntAct) [PMID 28877994]; SQSTM1 (IntAct/BioGRID) [PMID 20562859, 28877994, 30581152, 33545068]; SRC (IntAct) [PMID 28877994]; SRP9 (BioGRID) [PMID 35271311]; SRRM2 (IntAct) [PMID 28877994]; SRRT (IntAct) [PMID 28877994]; SSR1 (IntAct) [PMID 28877994]; ST14 (BioGRID) [PMID 33961781]; STK16 (IntAct/BioGRID) [PMID 32707033]; STOML2 (IntAct) [PMID 28877994]; STON2 (IntAct) [PMID 28877994].
GLG1 interacts with STX3 (BioGRID) [PMID 33961781]; SYK (IntAct/BioGRID) [PMID 32707033]; TAX1BP1 (BioGRID) [PMID 33545068]; TFR2 (BioGRID) [PMID 33961781]; TGOLN2 (BioGRID) [PMID 35696571]; TMEM106B (BioGRID) [PMID 33545068]; TMEM192 (BioGRID) [PMID 33545068]; TNIP1 (BioGRID) [PMID 36898370]; TNIP2 (HPRD) [PMID 14743216]; TRIM67 (BioGRID) [PMID 36215168]; TSEN34 (BioGRID) [PMID 35831314]; TULP3 (BioGRID) [PMID 33187986]; UBC (BioGRID) [PMID 28190767]; UFL1 (BioGRID) [PMID 32807901]; UST (IntAct/BioGRID) [PMID 28514442, 33961781]; VIRMA (BioGRID) [PMID 29507755]; WDR5 (BioGRID) [PMID 33022573]; ZRANB1 (BioGRID) [PMID 35944360].
GLG1 is in a complex with CHUK (CORUM) [PMID 14743216]; DDX3X (CORUM) [PMID 14743216]; GTF2I (CORUM) [PMID 14743216]; IKBKG (CORUM) [PMID 14743216]; MAP3K8 (CORUM) [PMID 14743216]; NFKB1 (CORUM) [PMID 14743216]; NFKB2 (CORUM) [PMID 14743216]; NFKBIA (CORUM) [PMID 14743216]; NFKBIB (CORUM) [PMID 14743216]; REL (CORUM) [PMID 14743216]; RELA (CORUM) [PMID 14743216]; RELB (CORUM) [PMID 14743216]; RPL30 (CORUM) [PMID 14743216]; RPL6 (CORUM) [PMID 14743216]; RPS13 (CORUM) [PMID 14743216]; TNIP2 (CORUM) [PMID 14743216].